Organism: Macaca mulatta
Source: Gene Ontology annotations
Aspect: cellular component
Evidence codes: IBA biological aspect of ancestor; IEA electronic annotation

Genes annotated directly (3):
- SKIC2 (SKI2 subunit of superkiller complex): part of, IBA; IEA
- SKIC3 (SKI3 subunit of superkiller complex): part of, IBA; IEA
- SKIC8 (SKI8 subunit of superkiller complex): part of, IEA

GO term: Ski complex
A protein complex that regulates RNA degradation by the exosome complex. In Saccharomyces the complex has a heterotetrameric stoichiometry consisting of one copy each of Ski2p and Ski3 and two copies of Ski8p.
Identifier: GO:0055087
Parent terms: is a protein-containing complex; part of cytoplasm
